Prp19 complex
Schizosaccharomyces pombe, Gene Ontology annotations

A protein complex consisting of Prp19 and associated proteins that is involved in the transition from the precatalytic spliceosome to the activated form that catalyzes step 1 of splicing, and which remains associated with the spliceosome through the second catalytic step. It is widely conserved, found in both yeast and mammals, though the exact composition varies. In S. cerevisiae, it contains Prp19p, Ntc20p, Snt309p, Isy1p, Syf2p, Cwc2p, Prp46p, Clf1p, Cef1p, and Syf1p.

Identifier: GO:0000974
Parent terms: is a protein-containing complex
Aspect: cellular component
Evidence codes: IBA biological aspect of ancestor; IDA direct assay; IEA electronic annotation; ISS sequence or structural similarity

Genes annotated directly (28):
- cdc5 (splicing factor Cdc5): part of, IDA PMID:10409726; IDA PMID:21386897; IDA PMID:24014766; IDA PMID:26292707; 2 more
- cwf10 (GTPase Cwf10): part of, IDA PMID:10409726
- cwf11 (protein Cwf11): part of, IDA PMID:24014766; IDA PMID:26292707
- cwf12 (protein Cwf12): part of, IDA PMID:21386897; IDA PMID:24014766; IBA; IEA
- cwf14 (regulator Swf14): part of, IDA PMID:24014766; IDA PMID:26292707
- cwf15 (protein Cwf15): part of, IDA PMID:21386897; IDA PMID:24014766; IDA PMID:26292707
- cwf16 (splicing factor): part of, IDA PMID:24014766
- cwf18 (protein Cwf18): part of, IDA PMID:24014766
- cwf19 (protein Cwf19): part of, IDA PMID:24014766; IDA PMID:26292707
- cwf2 (active spliceosome conformation promoter Cwf2): part of, IDA PMID:10409726; IDA PMID:21386897; IDA PMID:24014766; IDA PMID:26292707; 2 more
- cwf21 (protein Cwf21): part of, IDA PMID:24014766
- cwf22 (splicing factor Cwf22): part of, IDA PMID:24014766
- cwf25 (protein Cwf25): part of, IDA PMID:24014766
- cwf26 (protein Cwf26): part of, IDA PMID:24014766
- cwf3 (protein Cwf3): part of, IDA PMID:10409726; IDA PMID:21386897; IDA PMID:24014766; IDA PMID:26292707; 1 more
- cwf4 (protein Cwf4): part of, IDA PMID:10409726; IDA PMID:21386897; IDA PMID:24014766; IDA PMID:26292707; 1 more
- cwf5 (Prp19 complex subunit, RNA-binding Cwf5): part of, IDA PMID:10409726; IDA PMID:21386897; IDA PMID:24014766; IDA PMID:26292707; 1 more
- cwf7 (Prp19 complex subunit Cwf7): part of, IDA PMID:10409726; IDA PMID:21386897; IDA PMID:24014766; IDA PMID:26292707; 1 more
- cyp1 (cyclophilin family peptidyl-prolyl cis-trans isomerase Cyp1): part of, IDA PMID:24014766
- mug161 (CwfJ family splicing factor mug161): part of, IDA PMID:24014766
- prp17 (Prp19 complex WD repeat protein Prp17): part of, IDA PMID:21386897; IDA PMID:24014766
- prp19 (E3 ubiquitin-protein ligase PRP19): part of, IDA PMID:10409726; IDA PMID:21386897; IDA PMID:24014766; IDA PMID:26292707; 2 more
- prp45 (mRNA splicing protein Prp45): part of, IDA PMID:21386897; IDA PMID:24014766; IDA PMID:26292707
- prp5 (Prp19 complex WD repeat protein Prp5): part of, IDA PMID:10409726; IDA PMID:21386897; IDA PMID:24014766; IDA PMID:26292707; 2 more
- smd2 (Sm snRNP core protein Smd2): part of, IDA PMID:10409726
- SPOM_SPAC1952.06C (uncharacterized protein): part of, IBA
- spp42 (U5 snRNP complex subunit Spp42): part of, IDA PMID:10409726
- syf2 (SYF2 family splicing factor syf2): part of, IDA PMID:21386897; IDA PMID:24014766; IBA
